Organism: Mus musculus
Source: CellMarker 2.0
Tissue: Heart
Condition: normal

Marker genes (2):
- Hcn4 (hyperpolarization-activated, cyclic nucleotide-gated K+ 4): experiment (PMID 23974038)
- Kit (Kit proto-oncogene receptor tyrosine kinase): experiment (PMID 24748592)

Cell type: Cardiac progenitor cell, Heart
Papers: A HCN4+ cardiomyogenic progenitor derived from the first heart field and human pluripotent stem cells. Nature cell biology 2013 (PMID 23974038) | Reduction of Na/K-ATPase affects cardiac remodeling and increases c-kit cell abundance in partial nephrectomized mice. American journal of physiology. Heart and circulatory physiology 2014 (PMID 24748592)
